Organism: Mus musculus
Source: Enrichr library MGI Mammalian Phenotype 2017
Set type: genes associated with a phenotype

Genes (11):
- Rras2 (RAS oncogene related 2)
- Klhl6 (kelch-like 6)
- Prkcd (protein kinase C, delta)
- Btk (Bruton agammaglobulinemia tyrosine kinase)
- Cd37 (CD37 antigen)
- Lgals9 (lectin, galactose binding, soluble 9)
- Bhlhe40 (basic helix-loop-helix family, member e40)
- Cxcl13 (C-X-C motif chemokine ligand 13)
- Cd40 (CD40 antigen)
- Lat (linker for activation of T cells)
- Ccr7 (C-C motif chemokine receptor 7)

Gene list: MP:0008522 abnormal lymph node germinal center morphology
